Organism: Canis lupus familiaris
Source: miRDB v6.0
Method: targets predicted by MirTarget, scored from 50 to 100; a score above 80 is most likely real

Predicted targets, score 80 to 90 (5):
- ADGRL1 (adhesion G protein-coupled receptor L1)
- GPR179 (G protein-coupled receptor 179)
- RBM33 (RNA binding motif protein 33)
- SEMA4D (semaphorin 4D)
- SPRING1 (SREBF pathway regulator in golgi 1)

Predicted targets, score 90 to 100 (1):
- ZFP36 (ZFP36 ring finger protein)

Transcript models since retired from RefSeq, score 80 or more (4):
XM_005615959 XM_014117969 XM_014121983 XM_005624598

microRNA: cfa-miR-551b
